microRNA set: follicle-stimulating hormone activity (GO:0016913)
Species: Sus scrofa
Database: miEAA, GO Annotations indirect mature

microRNAs (1):
ssc-miR-361-3p
